# protein processing

Organism: Saccharomyces cerevisiae S288C
Source: Gene Ontology annotations
Aspect: biological process
Evidence codes: IBA biological aspect of ancestor; IDA direct assay; IGI genetic interaction; IMP mutant phenotype; ISS sequence or structural similarity

Any protein maturation process achieved by the cleavage of a peptide bond or bonds within a protein. Protein maturation is the process leading to the attainment of the full functional capacity of a protein.

Genes annotated directly (10):
- DAP2 (dipeptidyl aminopeptidase): involved in, ISS PMID:3305478
- DFG16 (Dfg16p): involved in, IMP PMID:15879523
- ICP55 (aminopeptidase): involved in, IMP PMID:19720832; IGI with OCT1 PMID:19837041; IGI with MAS1 PMID:19837041; IMP PMID:19837041
- MAP1 (methionine aminopeptidase MAP1): involved in, IMP PMID:35584675
- PBN1 (Pbn1p): involved in, IMP PMID:9649520
- RIM13 (Rim13p): involved in, IMP PMID:9928935
- RIM20 (Rim20p): involved in, IDA PMID:11698381; IMP PMID:11698381
- SSY5 (Ssy5p): involved in, IMP PMID:16524914; IDA PMID:16778074
- STE24 (zinc metalloprotease): involved in, IDA PMID:27129777
- YPS1 (aspartyl protease): involved in, IGI with YPS6 (has input MSB2) PMID:18591427; IGI with MKC7 (has input MSB2) PMID:18591427; IGI with YPS7 (has input MSB2) PMID:18591427; IGI with YPS3 (has input MSB2) PMID:18591427; 2 more

Genes annotated directly: involved in, IBA (8):
YPS6, KEX2, YPS3, PCP1, YPS7, MKC7, BAR1, ATG4

Further genes annotated to more specific terms (23):
MAS2, ATG18, MAS1, AFG3, STE23, ENV9, SND2, ATP23, UBX2, ATG42, PSD2, VMA1, ENV11, VPS41, RCE1, YTA12, ATG15, CYM1, HO, ENV7, PSD1, OCT1, PRC1

Identifier: GO:0016485
Synonyms: protein maturation by peptide bond cleavage; protein maturation by peptide bond hydrolysis
Parent terms: is a proteolysis; is a protein maturation
Child terms with annotated genes: vacuolar protein processing (7); protein autoprocessing (3); protein splicing (2); zymogen activation (2); mitochondrial protein processing (9); CAAX-box protein processing (2)
